# ligand-gated monoatomic cation channel activity

Organism: Arabidopsis thaliana
Source: Gene Ontology annotations
Aspect: molecular function
Evidence codes: IEA electronic annotation

Enables the transmembrane transfer of an inorganic cation by a channel that opens when a specific ligand has been bound by the channel complex or one of its constituent parts.

Genes annotated directly (1):
- KCO1 (Outward rectifying potassium channel protein): enables, IEA

Further genes annotated to more specific terms (28):
- KAT3 (potassium channel protein)
- KT5 (K+ transporter 5)
- AT4G22120 (ERD (early-responsive to dehydration stress) family protein)
- AT1G10090 (Early-responsive to dehydration stress protein (ERD4))
- DND1 (Cyclic nucleotide-regulated ion channel family protein)
- CNGC6 (cyclic nucleotide-gated channel 6)
- AT1G69450 (Early-responsive to dehydration stress protein (ERD4))
- HYP1 (hypothetical protein 1)
- KT1
- AT4G35870 (early-responsive to dehydration stress protein (ERD4))
- ERD4 (Early-responsive to dehydration stress protein (ERD4))
- AT1G62320 (ERD (early-responsive to dehydration stress) family protein)
- CNGC5 (cyclic nucleotide gated channel 5)
- AT4G02900 (ERD (early-responsive to dehydration stress) family protein)
- GLR3.3 (glutamate receptor 3.3)
- AT4G04340 (ERD (early-responsive to dehydration stress) family protein)
- AT1G32090 (early-responsive to dehydration stress protein (ERD4))
- AT3G54510 (Early-responsive to dehydration stress protein (ERD4))
- KT2/3 (potassium transport 2/3)
- SPIK (Shaker pollen inward K+ channel)
- AT1G11960 (ERD (early-responsive to dehydration stress) family protein)
- RXW8 (GDSL-like lipase/acylhydrolase superfamily protein)
- KAT2 (potassium channel KAT1-like protein)
- AT3G21620 (ERD (early-responsive to dehydration stress) family protein)
- CNGC1 (cyclic nucleotide gated channel 1)
- CNGC19 (cyclic nucleotide gated channel 19)
- KAT1 (1)
- AT4G15430 (ERD (early-responsive to dehydration stress) family protein)

Identifier: GO:0099094
Parent terms: is a monoatomic cation channel activity; is a ligand-gated monoatomic ion channel activity
Child terms with annotated genes: intracellularly cyclic nucleotide-activated monoatomic cation channel activity (3); calcium-activated cation channel activity (16); inward rectifier potassium channel activity (9); ligand-gated calcium channel activity (2)
